# increased food intake

Organism: Mus musculus
Source: Mouse Genome Informatics, Mammalian Phenotype annotations of single-gene genotypes

increase in the total number of calories/food amount taken in over time when compared to the normal state

Genes whose perturbation gives this phenotype (120):
- Myo7a (myosin VIIA): Myo7a<sh1>/Myo7a<sh1>
- Slc5a2 (solute carrier family 5 (sodium/glucose cotransporter), member 2): Slc5a2<tm1Lex>/Slc5a2<tm1Lex> PMID:20616166; Slc5a2<tm1Lex>/Slc5a2<tm1Lex> PMID:23149623
- Bdnf (brain derived neurotrophic factor): Bdnf<tm1.1Tmiz>/Bdnf<+> PMID:32492978
- Plin1 (perilipin 1): Plin1<tm1Chan>/Plin1<tm1Chan> PMID:11101849
- Cyb5r4 (cytochrome b5 reductase 4): Cyb5r4<tm1Hfb>/Cyb5r4<tm1Hfb> PMID:15247412
- Ccdc198 (coiled-coil domain containing 198): Ccdc198<em1(IMPC)Ccpcz>/Ccdc198<em1(IMPC)Ccpcz> PMID:37248239
- Slc25a25 (solute carrier family 25 (mitochondrial carrier, phosphate carrier), member 25): Slc25a25<tm1.1Kz>/Slc25a25<tm1.1Kz> PMID:21296886
- Npy6r (neuropeptide Y receptor Y6): Npy6r<tm1Hhzg>/Npy6r<tm1Hhzg> PMID:24411939
- Acot13 (acyl-CoA thioesterase 13): Acot13<tm1Deco>/Acot13<tm1Deco> PMID:24072708
- Bbip1 (BBSome interacting protein 1): Bbip1<tm1.1Gne>/Bbip1<tm1.1Gne> PMID:24316073
- Ins2 (insulin II): Ins2<Akita>/? PMID:17911348; Ins2<Akita>/Ins2<+> PMID:23410753
- Pomc (pro-opiomelanocortin-alpha): Pomc<tm2Ute>/Pomc<tm2Ute> PMID:10470087
- Actb (actin, beta): Actb<tm3.1(Sirt1)Npa>/Actb<+> PMID:17877786
- Rai1 (retinoic acid induced 1): Rai1<tm1Jrl>/Rai1<+> PMID:20663924
- Lipe (lipase E, hormone sensitive type): Lipe<tm1Land>/Lipe<tm1Land> PMID:18335062
- Cdo1 (cysteine dioxygenase 1, cytosolic): Cdo1<tm1.1Mhst>/Cdo1<tm1.1Mhst> PMID:21693692
- Prlh (prolactin releasing hormone): Prlh<tm1Taon>/Prlh<tm1Taon> PMID:19033670; Prlh<tm2Smln>/Prlh<tm2Smln> PMID:25176149
- Agpat2 (1-acylglycerol-3-phosphate O-acyltransferase 2): Agpat2<tm1Garg>/Agpat2<tm1Garg> PMID:19187773
- Pnpla7 (patatin-like phospholipase domain containing 7): Pnpla7<tm1.2Murm>/Pnpla7<tm1.2Murm> PMID:36719796
- Leap2 (liver-expressed antimicrobial peptide 2): Leap2<em1Jmz>/Leap2<em1Jmz> PMID:34428557
- Sgk3 (serum/glucocorticoid regulated kinase 3): Sgk3<tm1Dpea>/Sgk3<tm1Dpea> PMID:15971077
- Mrap2 (melanocortin 2 receptor accessory protein 2): Mrap2<tm1.1Maj>/Mrap2<tm1.1Maj> PMID:23869016
- Tuba3a (tubulin, alpha 3A): Tuba3a<tm1b(KOMP)Wtsi>/Tuba3a<tm1b(KOMP)Wtsi>
- Apoe (apolipoprotein E): Apoe<tm1Unc>/Apoe<tm1Unc> PMID:10684907
- Tlr2 (toll-like receptor 2): Tlr2<tm1Kir>/Tlr2<tm1Kir> PMID:20407745
- Ghr (growth hormone receptor): Ghr<tm1Jjk>/Ghr<tm1Jjk> PMID:16174655
- Alms1 (ALMS1, centrosome and basal body associated): Alms1<foz>/Alms1<foz> PMID:16516152
- Lmtk3 (lemur tyrosine kinase 3): Lmtk3<tm1Tya>/Lmtk3<tm1Tya> PMID:24760852
- Mboat4 (membrane bound O-acyltransferase domain containing 4): Mboat4<tm1Jagu>/Mboat4<tm1Jagu> PMID:19503064
- Ferry3 (FERRY endosomal RAB5 effector complex subunit 3): D6Wsu163e<tm1b(EUCOMM)Wtsi>/D6Wsu163e<tm1b(EUCOMM)Wtsi>
- Gpr26 (G protein-coupled receptor 26): Gpr26<tm1Yugs>/Gpr26<tm1Yugs> PMID:22815809
- Slurp1 (secreted Ly6/Plaur domain containing 1): Slurp1<tm1Lex>/Slurp1<tm1Lex> PMID:24499735
- Htr2c (5-hydroxytryptamine (serotonin) receptor 2C): Htr2c<tm1.1Eme>/Y PMID:20394819
- Cd300lg (CD300 molecule like family member G): Cd300lg<tm1a(KOMP)Wtsi>/Cd300lg<tm1a(KOMP)Wtsi>
- Leprot (leptin receptor overlapping transcript): Leprot<tm2a(KOMP)Wtsi>/Leprot<tm2a(KOMP)Wtsi>
- Hrh1 (histamine receptor H1): Hrh1<tm1Wtn>/Hrh1<tm1Wtn> PMID:15331534
- Sqstm1 (sequestosome 1): Sqstm1<tm1Keta>/Sqstm1<tm1Keta> PMID:24027277
- Tafa1 (TAFA chemokine like family member 1): Tafa1<tm1(KOMP)Vlcg>/Tafa1<tm1(KOMP)Vlcg> PMID:31689372
- Tmem18 (transmembrane protein 18): Tmem18<tm1a(EUCOMM)Wtsi>/Tmem18<tm1a(EUCOMM)Wtsi> PMID:28811369
- Ppp1r3g (protein phosphatase 1, regulatory subunit 3G): Ppp1r3g<tm1Nju>/Ppp1r3g<tm1Nju> PMID:27815211
- Plekhn1 (pleckstrin homology domain containing N1): Plekhn1<tm1.1Hkon>/Plekhn1<tm1.1Hkon> PMID:27616329
- Ffar1 (free fatty acid receptor 1): Ffar1<tm1Dgen>/Ffar1<tm1Dgen> PMID:18678612
- Hif1an (hypoxia-inducible factor 1, alpha subunit inhibitor): Hif1an<tm1.2Rsjo>/Hif1an<tm1.2Rsjo> PMID:20399150
- Gdf15 (growth differentiation factor 15): Gdf15<tm1Sjl>/Gdf15<tm1Sjl> PMID:23986522; Gdf15<tm1Breit>/Gdf15<tm1Breit> PMID:23468844
- Osmr (oncostatin M receptor): Osmr<tm1Mtan>/Osmr<tm1Mtan> PMID:24695736
- Ccdc7a (coiled-coil domain containing 7A): Ccdc7a<Tg(Prnp-Sirt1)10Imai>/? PMID:24011076
- Atp2b1 (ATPase, Ca++ transporting, plasma membrane 1): Atp2b1<Tg(Thy1-CHMP2B*)1Rene>/Atp2b1<+> PMID:27329763; Atp2b1<Tg(Thy1-CHMP2B*)1Rene>/Atp2b1<Tg(Thy1-CHMP2B*)1Rene> PMID:27329763
- Hdac4 (histone deacetylase 4): Hdac4<em1Hcu>/Hdac4<+> PMID:27884425
- Apoa4 (apolipoprotein A-IV): Apoa4<tm1Bres>/Apoa4<tm1Bres> PMID:9323588
- Zeb1 (zinc finger E-box binding homeobox 1): Zeb1<Tw>/Zeb1<+> PMID:21980308
- Aldh3a2 (aldehyde dehydrogenase family 3, subfamily A2): Aldh3a2<tm1b(EUCOMM)Wtsi>/Aldh3a2<tm1b(EUCOMM)Wtsi> PMID:27053112
- Cox7a2 (cytochrome c oxidase subunit 7A2): Cox7a2<tm1b(EUCOMM)Hmgu>/Cox7a2<+>
- Cebpa (CCAAT/enhancer binding protein alpha): Cebpa<tm1.1(Cebpb)Ylee>/Cebpa<tm1.1(Cebpb)Ylee> PMID:10982846
- C1qtnf9 (C1q and tumor necrosis factor related protein 9): C1qtnf9<tm1(KOMP)Vlcg>/C1qtnf9<tm1(KOMP)Vlcg> PMID:24473438
- Brs3 (bombesin-like receptor 3): Brs3<tm1Jfb>/Brs3<tm1Jfb> PMID:18039774
- Bbs1 (Bardet-Biedl syndrome 1): Bbs1<tm1Vcs>/Bbs1<tm1Vcs> PMID:18032602
- Grn (granulin): Grn<tm1.1Aidi>/Grn<tm1.1Aidi> PMID:30271659
- Bbs7 (Bardet-Biedl syndrome 7): Bbs7<tm1Vcs>/Bbs7<tm1Vcs> PMID:23572516
- Ccdc122 (coiled-coil domain containing 122): Ccdc122<tm1a(KOMP)Wtsi>/Ccdc122<tm1a(KOMP)Wtsi>
- Fto (FTO alpha-ketoglutarate dependent dioxygenase): Fto<tm1.2Rdc>/Fto<tm1.2Rdc> PMID:23300482
- Atm (ataxia telangiectasia mutated): Atm<tm1Pmc>/Atm<tm1Pmc> PMID:25683718
- Itprid2 (ITPR interacting domain containing 2): Itprid2<tm1Sawa>/Itprid2<tm1Sawa> PMID:19156225
- Ccdc80 (coiled-coil domain containing 80): Ccdc80<tm1Ftrm>/Ccdc80<tm1Ftrm> PMID:22753645
- Lipa (lipase A, lysosomal acid type): Lipa<tm1Hodu>/Lipa<tm1Hodu> PMID:11290820
- Gt(ROSA)26Sor (gene trap ROSA 26, Philippe Soriano): Gt(ROSA)26Sor<tm1.1(CAG-Fto)Rdc>/Gt(ROSA)26Sor<tm1.1(CAG-Fto)Rdc> PMID:21076408; Gt(ROSA)26Sor<tm1.1(CAG-Fto)Rdc>/Gt(ROSA)26Sor<+> PMID:21076408
- Acer1 (alkaline ceramidase 1): Acer1<tm1a(EUCOMM)Wtsi>/Acer1<tm1a(EUCOMM)Wtsi> PMID:27126290
- Gnas (GNAS complex locus): Gnas<tm2Jop>/Gnas<+> PMID:22215617
- Bscl2 (BSCL2 lipid droplet biogenesis associated, seipin): Bscl2<tm1Geno>/Bscl2<tm1Geno> PMID:23680914; Bscl2<tm1b(EUCOMM)Hmgu>/Bscl2<tm1b(EUCOMM)Hmgu>
- Apoc3 (apolipoprotein C-III): Apoc3<tm1Unc>/Apoc3<tm1Unc> PMID:15734841
- Tub (TUB bipartite transcription factor): Tub<tub>/Tub<tub> PMID:8606774
- Cidec (cell death-inducing DFFA-like effector c): Cidec<tm1Pli>/Cidec<tm1Pli> PMID:18682832
- Fxyd4 (FXYD domain-containing ion transport regulator 4): Fxyd4<tm1Grt>/Fxyd4<tm1Grt> PMID:12167609
- Folh1 (folate hydrolase 1): Folh1<tm1Nle>/Folh1<tm1Nle> PMID:16190866
- Hsd11b1 (hydroxysteroid 11-beta dehydrogenase 1): Hsd11b1<tm1.1Awhi>/Hsd11b1<tm1.1Awhi> PMID:24169553
- Agrp (agouti related neuropeptide): Agrp<tm1Sqn>/Agrp<tm1Sqn> PMID:17097059
- Lep (leptin): Lep<ob>/Lep<ob> PMID:16469807
- Apmap (adipocyte plasma membrane associated protein): Apmap<tm1.2Jgbs>/Apmap<tm1.2Jgbs> PMID:28559441
- Nucks1 (nuclear casein kinase and cyclin-dependent kinase substrate 1): Nucks1<tm1.2Vter>/Nucks1<tm1.2Vter> PMID:24931609
- Lypd3 (Ly6/Plaur domain containing 3): Lypd3<tm1.1(KOMP)Vlcg>/Lypd3<+>
- Pttg1 (pituitary tumor-transforming gene 1): Pttg1<tm1Sme>/Pttg1<tm1Sme> PMID:12626748
- Gpr61 (G protein-coupled receptor 61): Gpr61<tm1Dgen>/Gpr61<tm1Dgen> PMID:21971119
- Gpr50 (G-protein-coupled receptor 50): Gpr50<tm1Dgen>/Gpr50<tm1Dgen> PMID:17957037
- Otp (orthopedia homeobox): Otp<M1H>/Otp<+> PMID:29107289
- Adipor2 (adiponectin receptor 2): Adipor2<tm1Dgen>/Adipor2<tm1Dgen> PMID:17327425
- Unc5c (unc-5 netrin receptor C): Unc5c<rcmTg(Tert)5Hwl>/Unc5c<rcmTg(Tert)5Hwl> PMID:14562603
- Nr1h4 (nuclear receptor subfamily 1, group H, member 4): Nr1h4<tm1.1Mbj>/Nr1h4<tm1.1Mbj> PMID:23700488
- Sirt1 (sirtuin 1): Sirt1<tm2.1Mcby>/Sirt1<tm2.1Mcby> PMID:22006156
- Tgfb1 (transforming growth factor, beta 1): Tgfb1<tm1(Tgfb3)Kul>/Tgfb1<tm1(Tgfb3)Kul> PMID:24056369
- Becn2 (beclin 2): Becn2<tm1.1Blev>/Becn2<+> PMID:23954414
- Cckbr (cholecystokinin B receptor): Cckbr<tm1Tom>/Cckbr<tm1Tom> PMID:16857893
- a (nonagouti): A<y>/A PMID:18172198
- Nos2 (nitric oxide synthase 2, inducible): Nos2<tm1Lau>/Nos2<tm1Lau> PMID:11590438; Nos2<tm1Mrl>/Nos2<tm1Mrl> PMID:11590438
- Sirt7 (sirtuin 7): Sirt7<tm1Fwa>/Sirt7<tm1Fwa> PMID:24210820
- Lztfl1 (leucine zipper transcription factor-like 1): Lztfl1<tm1.3Zpl>/Lztfl1<tm1.3Zpl> PMID:30423168
- Ace (angiotensin I converting enzyme): Ace<tm3Unc>/Ace<+> PMID:15522949
- Cav1 (caveolin 1, caveolae protein): Cav1<tm1Mls>/Cav1<tm1Mls> PMID:11739396; Cav1<tm1Mls>/Cav1<tm1Mls> PMID:22326219
- Vegfd (vascular endothelial growth factor D): Vegfd<tm1Hrl>/Y PMID:19022221
- Lrp1b (low density lipoprotein-related protein 1B): Lrp1b<em1(IMPC)Hmgu>/Lrp1b<+>
- Hilpda (hypoxia inducible lipid droplet associated): Hilpda<tm1Xen>/Hilpda<tm1Xen> PMID:28739822
- Umod (uromodulin): Umod<Urehd1>/Umod<+> PMID:17264314
- Tnks (tankyrase, TRF1-interacting ankyrin-related ADP-ribose polymerase): Tnks<Gt(RRC239)Byg>/Tnks<Gt(RRC239)Byg> PMID:19651815
- Acot11 (acyl-CoA thioesterase 11): Acot11<tm1Deco>/Acot11<tm1Deco> PMID:22427358
- Ncor1 (nuclear receptor co-repressor 1): Ncor1<tm1Laz>/Ncor1<tm1Laz> PMID:19037247
- Mchr1 (melanin-concentrating hormone receptor 1): Mchr1<tm1Yush>/Mchr1<tm1Yush> PMID:12072376
- Gm26330 (predicted gene, 26330): Gm26330<em1Liuq>/Gm26330<em1Liuq> PMID:37329887
- Gfra2 (glial cell line derived neurotrophic factor family receptor alpha 2): Gfra2<tm1Msa>/Gfra2<tm1Msa> PMID:12952919
- Fmo5 (flavin containing monooxygenase 5): Fmo5<tm1Eshe>/Fmo5<tm1Eshe> PMID:26049045
- Drd2 (dopamine receptor D2): Drd2<tm1Schm>/Drd2<tm1Schm> PMID:16525059; Drd2<tm1Low>/Drd2<tm1Low> PMID:11897683
- Arv1 (ARV1 homolog, fatty acid homeostasis modulator): Arv1<tm1.2Radr>/Arv1<tm1.2Radr> PMID:26479315; Arv1<tm1.2Geno>/Arv1<tm1.2Geno> PMID:29491146
- Bcat2 (branched chain aminotransferase 2, mitochondrial): Bcat2<tm1.2Clyn>/Bcat2<tm1.2Clyn> PMID:17767905
- Sap130 (Sin3A associated protein 130): Sap130<tm1a(KOMP)Mbp>/Sap130<+>
- Ush1c (USH1 protein network component harmonin): Ush1c<tm1a(KOMP)Wtsi>/Ush1c<tm1a(KOMP)Wtsi>
- Mstn (myostatin): Mstn<tm1Sjl>/Mstn<tm1Sjl> PMID:11855847
- Lepr (leptin receptor): Lepr<db>/Lepr<+> PMID:11416008; Lepr<db-ad>/Lepr<db-ad>; Lepr<tm5Mgmj>/Lepr<tm5Mgmj> PMID:24024119; 3 more
- Dppa1 (developmental pluripotency associated 1): Dppa1<tm1a(KOMP)Wtsi>/Dppa1<tm1a(KOMP)Wtsi>
- Csf2 (colony stimulating factor 2 (granulocyte-macrophage)): Csf2<tm1Mlg>/Csf2<tm1Mlg> PMID:16276414
- C5ar2 (complement component 5a receptor 2): C5ar2<tm1Gdy>/C5ar2<tm1Gdy> PMID:17641279
- Snap25 (synaptosomal-associated protein 25): Snap25<tm1.1Bark>/Snap25<tm1.1Bark> PMID:26195742
- Mc4r (melanocortin 4 receptor): Mc4r<tm1Matsu>/Mc4r<tm1Matsu> PMID:31990961
- Arid5b (AT-rich interaction domain 5B): Arid5b<tm1Whit>/Arid5b<tm1Whit> PMID:14651970; Arid5b<tm1Whit>/Arid5b<+> PMID:14651970

Further genes annotated to more specific terms (48):
- Acacb (acetyl-Coenzyme A carboxylase beta)
- Adcy3 (adenylate cyclase 3)
- Adrb3 (adrenergic receptor, beta 3)
- Ankrd26 (ankyrin repeat domain 26)
- Arnt2 (aryl hydrocarbon receptor nuclear translocator 2)
- Bbs10 (Bardet-Biedl syndrome 10)
- Bbs2 (Bardet-Biedl syndrome 2)
- Bbs4 (Bardet-Biedl syndrome 4)
- C3 (complement component 3)
- Cbl (Cbl proto-oncogene)
- Ceacam2 (CEA cell adhesion molecule 2)
- Cep19 (centrosomal protein 19)
- Clic5 (chloride intracellular channel 5)
- Clps (colipase, pancreatic)
- Cltrn (collectrin, amino acid transport regulator)
- Cpe (carboxypeptidase E)
- Crtc1 (CREB regulated transcription coactivator 1)
- Epm2a (epilepsy, progressive myoclonic epilepsy, type 2 gene alpha)
- Gfral (GDNF family receptor alpha like)
- Gucy2c (guanylate cyclase 2c)
- Hnf1a (HNF1 homeobox A)
- Hrh3 (histamine receptor H3)
- Il18 (interleukin 18)
- Irs2 (insulin receptor substrate 2)
- Lclat1 (lysocardiolipin acyltransferase 1)
- Mark4 (MAP/microtubule affinity regulating kinase 4)
- Mpzl3 (myelin protein zero-like 3)
- Nhlh2 (nescient helix loop helix 2)
- Nmu (neuromedin U)
- Npbwr1 (neuropeptides B/W receptor 1)
- Npy2r (neuropeptide Y receptor Y2)
- Npy5r (neuropeptide Y receptor Y5)
- Ntsr1 (neurotensin receptor 1)
- P2rx7 (purinergic receptor P2X, ligand-gated ion channel, 7)
- Pank1 (pantothenate kinase 1)
- Pcsk1 (proprotein convertase subtilisin/kexin type 1)
- Pik3ca (phosphatidylinositol-4,5-bisphosphate 3-kinase catalytic subunit alpha)
- Prkag2 (protein kinase, AMP-activated, gamma 2 non-catalytic subunit)
- Prkar2b (protein kinase, cAMP dependent regulatory, type II beta)
- Pyy (peptide YY)
- Scd1 (stearoyl-Coenzyme A desaturase 1)
- Scg5 (secretogranin V)
- Sdc3 (syndecan 3)
- Sim1 (single-minded family bHLH transcription factor 1)
- Snord116 (small nucleolar RNA, C/D box 116 cluster)
- Tardbp (TAR DNA binding protein)
- Tcf7l2 (transcription factor 7 like 2, T cell specific, HMG box)
- Tlr5 (toll-like receptor 5)

Identifier: MP:0011939
Parent terms: is a abnormal food intake
Child terms with annotated genes: polyphagia (64); increased compensatory feeding amount (4)
